Set: nlrp3
Organism: Homo sapiens
Source: Harmonizome dataset GeneRIF Biological Term Annotations
Set type: biological term
Association: gene-biological term associations from literature-supported statements describing functions of genes
Measurement: association by literature curation
NLR family, pyrin domain containing 3. This gene encodes a pyrin-like protein containing a pyrin domain, a nucleotide-binding site (NBS) domain, and a leucine-rich repeat (LRR) motif. This protein interacts with the apoptosis-associated speck-like protein PYCARD/ASC, which contains a caspase recruitment domain, and is a member of the NALP3 inflammasome complex. This complex functions as an upstream activator of NF-kappaB signaling, and it plays a role in the regulation of inflammation, the immune response, and apoptosis. Mutations in this gene are associated with familial cold autoinflammatory syndrome (FCAS), Muckle-Wells syndrome (MWS), chronic infantile neurological cutaneous and articular (CINCA) syndrome, and neonatal-onset multisystem inflammatory disease (NOMID). Multiple alternatively spliced transcript variants encoding distinct isoforms have been identified for this gene. Alternative 5' UTR structures are suggested by available data; however, insufficient evidence is available to determine if all of the represented 5' UTR splice patterns are biologically valid. [provided by RefSeq, Oct 2008] (NCBI Entrez Gene Database, 114548)

Genes (70):
- AIM2 (absent in melanoma 2)
- APOE (apolipoprotein E)
- CAMP (cathelicidin antimicrobial peptide)
- CARD8 (caspase recruitment domain family member 8)
- CASP1 (caspase 1)
- CASR (calcium sensing receptor)
- CD36 (CD36 molecule (CD36 blood group))
- CLEC5A (C-type lectin domain containing 5A)
- CLEC7A (C-type lectin domain containing 7A)
- CTSB (cathepsin B)
- DHX33 (DEAH-box helicase 33)
- DICER1 (dicer 1, ribonuclease III)
- DNM1L (dynamin 1L)
- EDN1 (endothelin 1)
- FSTL1 (follistatin like 1)
- GBP5 (guanylate binding protein 5)
- GPRC6A (G protein-coupled receptor class C group 6 member A)
- GPSM3 (G protein signaling modulator 3)
- HCAR1 (hydroxycarboxylic acid receptor 1)
- IFI16 (interferon gamma inducible protein 16)
- IFIH1 (interferon induced with helicase C domain 1)
- IL18 (interleukin 18)
- IL1A (interleukin 1 alpha)
- IL1B (interleukin 1 beta)
- IL1R1 (interleukin 1 receptor type 1)
- IL1RN (interleukin 1 receptor antagonist)
- IL37 (interleukin 37)
- ITGA5 (integrin subunit alpha 5)
- ITGB1 (integrin subunit beta 1)
- MAP3K7 (mitogen-activated protein kinase kinase kinase 7)
- MAPK8 (mitogen-activated protein kinase 8)
- MAVS (mitochondrial antiviral signaling protein)
- MEFV (MEFV innate immunity regulator, pyrin)
- MIR146A (microRNA 146a)
- MIR223 (microRNA 223)
- MVK (mevalonate kinase)
- MYD88 (MYD88 innate immune signal transduction adaptor)
- NFKB1 (nuclear factor kappa B subunit 1)
- NLRC4 (NLR family CARD domain containing 4)
- NLRC5 (NLR family CARD domain containing 5)
- NLRP1 (NLR family pyrin domain containing 1)
- NLRP2 (NLR family pyrin domain containing 2)
- NLRP3 (NLR family pyrin domain containing 3)
- NLRP6 (NLR family pyrin domain containing 6)
- NOD1 (nucleotide binding oligomerization domain containing 1)
- NOD2 (nucleotide binding oligomerization domain containing 2)
- NOX1 (NADPH oxidase 1)
- NOX4 (NADPH oxidase 4)
- NR1I2 (nuclear receptor subfamily 1 group I member 2)
- P2RX4 (purinergic receptor P2X 4)
- P2RX7 (purinergic receptor P2X 7)
- PML (PML nuclear body scaffold)
- PYCARD (PYD and CARD domain containing)
- RAC1 (Rac family small GTPase 1)
- RIGI (RNA sensor RIG-I)
- RIPK1 (receptor interacting serine/threonine kinase 1)
- RIPK3 (receptor interacting serine/threonine kinase 3)
- S100A8 (S100 calcium binding protein A8)
- S100A9 (S100 calcium binding protein A9)
- SAA1 (serum amyloid A1)
- SNRNP70 (small nuclear ribonucleoprotein U1 subunit 70)
- SQSTM1 (sequestosome 1)
- SREBF1 (sterol regulatory element binding transcription factor 1)
- SREBF2 (sterol regulatory element binding transcription factor 2)
- SYK (spleen associated tyrosine kinase)
- TLR2 (toll like receptor 2)
- TLR8 (toll like receptor 8)
- TNFRSF1A (TNF receptor superfamily member 1A)
- UCP2 (uncoupling protein 2)
- UMOD (uromodulin)
